# protein targeting to lysosome involved in chaperone-mediated autophagy (GO:0061740)

Organism: Homo sapiens
Source: miEAA, GO Annotations indirect mature

microRNAs (169):
hsa-let-7b-5p, hsa-miR-103a-3p, hsa-miR-105-5p, hsa-miR-106a-3p, hsa-miR-106a-5p, hsa-miR-106b-5p, hsa-miR-10a-5p, hsa-miR-1228-5p, hsa-miR-1237-5p, hsa-miR-124-3p, hsa-miR-1275, hsa-miR-1276, hsa-miR-1286, hsa-miR-1297, hsa-miR-130a-3p, hsa-miR-130b-3p, hsa-miR-130b-5p, hsa-miR-140-3p, hsa-miR-142-5p, hsa-miR-149-5p, hsa-miR-151a-5p, hsa-miR-15a-5p, hsa-miR-15b-5p, hsa-miR-16-5p, hsa-miR-17-5p,
hsa-miR-18a-3p, hsa-miR-1914-5p, hsa-miR-195-5p, hsa-miR-205-5p, hsa-miR-20a-5p, hsa-miR-20b-5p, hsa-miR-21-5p, hsa-miR-2467-3p, hsa-miR-25-3p, hsa-miR-25-5p, hsa-miR-26a-5p, hsa-miR-26b-5p, hsa-miR-27a-3p, hsa-miR-2861, hsa-miR-301a-3p, hsa-miR-301b-3p, hsa-miR-3064-3p, hsa-miR-3116, hsa-miR-3152-3p, hsa-miR-3175, hsa-miR-3191-5p, hsa-miR-32-3p, hsa-miR-32-5p, hsa-miR-320a-3p, hsa-miR-324-3p,
hsa-miR-326, hsa-miR-330-5p, hsa-miR-331-3p, hsa-miR-338-5p, hsa-miR-33a-3p, hsa-miR-33a-5p, hsa-miR-340-5p, hsa-miR-3609, hsa-miR-3612, hsa-miR-3659, hsa-miR-365a-3p, hsa-miR-365b-3p, hsa-miR-3666, hsa-miR-3667-3p, hsa-miR-3671, hsa-miR-3678-3p, hsa-miR-3692-3p, hsa-miR-377-3p, hsa-miR-3914, hsa-miR-424-5p, hsa-miR-425-5p, hsa-miR-4254, hsa-miR-4259, hsa-miR-4272, hsa-miR-4279,
hsa-miR-4295, hsa-miR-4307, hsa-miR-4436b-5p, hsa-miR-4438, hsa-miR-4443, hsa-miR-4465, hsa-miR-448, hsa-miR-4486, hsa-miR-4488, hsa-miR-4505, hsa-miR-451b, hsa-miR-4524a-5p, hsa-miR-4524b-5p, hsa-miR-4537, hsa-miR-454-3p, hsa-miR-4661-3p, hsa-miR-4665-5p, hsa-miR-4697-5p, hsa-miR-4706, hsa-miR-4722-5p, hsa-miR-4731-5p, hsa-miR-4749-5p, hsa-miR-4781-5p, hsa-miR-4796-3p, hsa-miR-485-5p,
hsa-miR-497-5p, hsa-miR-503-5p, hsa-miR-5089-3p, hsa-miR-518c-5p, hsa-miR-519a-3p, hsa-miR-519b-3p, hsa-miR-519c-3p, hsa-miR-519d-3p, hsa-miR-520a-5p, hsa-miR-525-5p, hsa-miR-526b-3p, hsa-miR-548ah-5p, hsa-miR-548aj-5p, hsa-miR-548c-3p, hsa-miR-548f-5p, hsa-miR-548g-5p, hsa-miR-548p, hsa-miR-548x-5p, hsa-miR-5586-3p, hsa-miR-5590-3p, hsa-miR-5697, hsa-miR-571, hsa-miR-5787, hsa-miR-580-3p, hsa-miR-587,
hsa-miR-606, hsa-miR-607, hsa-miR-6074, hsa-miR-615-3p, hsa-miR-625-3p, hsa-miR-646, hsa-miR-650, hsa-miR-6509-3p, hsa-miR-6509-5p, hsa-miR-6731-5p, hsa-miR-6734-3p, hsa-miR-6746-3p, hsa-miR-6751-5p, hsa-miR-6764-3p, hsa-miR-6777-5p, hsa-miR-6801-3p, hsa-miR-6803-5p, hsa-miR-6810-3p, hsa-miR-6817-3p, hsa-miR-6824-3p, hsa-miR-6826-3p, hsa-miR-6838-5p, hsa-miR-6846-5p, hsa-miR-6848-5p, hsa-miR-6849-3p,
hsa-miR-6868-3p, hsa-miR-6873-3p, hsa-miR-6884-5p, hsa-miR-6889-5p, hsa-miR-7109-5p, hsa-miR-7110-3p, hsa-miR-7151-3p, hsa-miR-7853-5p, hsa-miR-7855-5p, hsa-miR-802, hsa-miR-8085, hsa-miR-8485, hsa-miR-873-5p, hsa-miR-877-5p, hsa-miR-890, hsa-miR-922, hsa-miR-92a-3p, hsa-miR-92b-3p, hsa-miR-93-5p
